Mild malformation of cortical development
Homo sapiens, Human Phenotype Ontology gene annotations

A malformation of cortical development characterized by mild abnormalities of the cortex: excessive heterotopic neurons in Layer 1 or microscopic neuronal clusters or excess of single neurons of normal morphology in deep white matter.

Identifier: HP:0032059
Parent terms: is a Cortical dysplasia

Genes with this phenotype in their diseases (2):
- SIN3A (SIN3 transcription regulator family member A): SIN3-related intellectual disability syndrome due to a point mutation (ORPHA:500166, frequent)
- SIN3B (SIN3 transcription regulator family member B): SIN3-related intellectual disability syndrome due to a point mutation (ORPHA:500166, frequent)
